Organism: Homo sapiens
Source: ChEA3 tissue library, retina
Content: genes co-expressed with the factor in samples of this tissue

Co-expressed genes (300):
FZD3, CARF, ZNF214, OSGEPL1, PGAP1, ELMOD2, RFX3, CREB1, SSBP2, ZFP2, NAALAD2, SENP7, ZBTB10, EFCAB7, KLHL7, PURG, ZNF454, ENKUR, ZFP37, BBIP1, TRDMT1, MEIS1, NPY5R, SCRN3, FZD5,
LCA5, RCHY1, RP11-611L7.2, SAMTOR, LZTFL1, THAP9, CASD1, ZMYM5, TRIM71, ZNF10, PCDHB3, STOX2, RP11-3B12.4, PPM1L, TTC23L, CBLB, RP11-553K23.2, PTPRQ, ST6GALNAC3, RP11-213G2.5, ZBTB41, SLITRK5, PDCL3P4, C14orf39, IFT80,
ADGRL2, PLEKHA1, SNCAIP, ST8SIA4, CLEC4F, RP11-562I5.1, RNF38, ZKSCAN7, PTPRG, ZNF197, ZNF117, SESTD1, ZNF189, NR2C1, PCMTD1, AASDH, NSUN7, RP11-524C21.1, LRRTM3, ZFYVE16, MAP4K3, PLEKHA8, USP6NL, BKGD, ZIC5,
ZNF608, HECTD2, GTF2I, PLEKHG1, CYP2C8, BHLHE22, TRIM24, ZBED5, UBA5, FOXI3, TRAPPC11, C8orf44, FANCF, ZNF660, C5, ZIC4, CD207, LGR5, RP11-478C6.6, METTL14, ZNF84, CCDC39, DYNC2LI1, PHIP, ELOCP21,
RNPC3, GLCCI1, SATB1, RSBN1, MAPK8, NDST4, RP11-488L18.6, REPS1, ARL5B, CIBAR1, NPY1R, ZNF518A, TET1, CNTNAP3P1, CBR4, TOP2B, ZNF502, CSRNP3, TFDP2, FIGLA, ADGRL3, NHLRC3, EIF3EP1, FRRS1L, RP11-365F18.6,
SMTNL1, FRMD4B, PCDHB14, ZEB1, SLC10A7, TRIM13, PHTF1, TMEM168, CNTN3, ZNF655, GLUD1P2, RP11-155G14.5, MATR3, UBE2D1, ZBED8L, ATF7IP, GLYATL1P2, RCBTB2, DHX36, DACH1, FAM117B, SULT1C4, RP11-248C1.3, P2RY12, LAMTOR3,
NSD3, B3GALT1, NAA16, ZBED8, CEP41, NKTR, SNAPC3, ERMARD, CDH12P2, SEMA3A, PPIEL, PCDHB10, SEPSECS, CNTN5, BTNL2, OGA, CYP7B1, THAP2, RP4-635E18.9, SLC16A9, TTLL7, SPAST, CRBN, TMEM167A, TPTE2P5,
JAKMIP2, ZNF354C, FUT9, INHCAP, COL25A1, GNPDA2, GPM6A, RPL5P30, LGR4, SALL4P7, ZNF140, PAN3, PIGM, RPL21P54, TEX26, KMT5B, TECTA, MRPS31P5, CA8, ZFP62, ZBTB26, TNKS, MASP2, PGBD4P3, FOXP2,
TTC21B, PABPC1P7, ZNF596, PLXNC1, RNF146, PKMP3, TRAM1L1, MARCKS, LHX9, NR2E1, PMS1, CTD-2517O10.5, GTF2IRD2B, RP4-777O23.3, CCNT2, FAM76B, PDE7A, ZNF22, CHD7, E2F5, C9orf72, SPAG17, IMMP1L, MARCHF6, ARHGEF26,
INSYN2A, NWD2, ING3, PCDHB15, CCDC191, PTF1A, VPS54, ZC2HC1A, EPM2AIP1, RP11-213G2.3, CPSF6, RP11-159H10.1, ACVR2A, ADGRB3, PCDHB9, KCNMB4, SPIN1, N4BP2, SLC4A8, TDRD6, TMTC4, ANKRD49, TIA1, ACVR2B, RGS17,
SPMIP9, THSD7A, TOX, MAP3K7, TPTE2P1, ZNF721, ZSCAN26, SORCS1, RUFY2, ZNF25, ZNF292, OR7E28P, PCM1, EPHA5, ZNF789, PTPRD, SMARCAD1, ZNF704, SIRT1, RMDN2, UBXN7, DPY19L2, EPM2A, MED28, CGGBP1,
MYCL, SKIDA1, ADH1A, ZNF572, ANKRD46, ZC3H12C, PROKR1, LRRC3B, RPSAP41, RNF144A, EPC2, SMARCA5, DMTF1, RCOR3, ZNF605, CH17-64J14.4, PHOSPHO2, CTAGE3P, CEP68, CETN3, ZNF662, ZHX1, SEMA5A, RGS22, EGFEM1P

Transcription factor: PLAG1 (PLAG1 zinc finger)
